Transcription factor: ZNF507 (zinc finger protein 507)
Species: Homo sapiens
Database: ChEA3 tissue library, urinary
Content: genes co-expressed with the factor in samples of this tissue

Co-expressed genes (300):
CCNT1, RBAK, ZNF107, LATS1, DCP2, TASOR2, RLIM, DICER1, PRR14L, NHLRC2, RBM12B, ZNF45, ERI2, ZNF678, ALMS1, ZFP30, RBM12, NUFIP2, ZNF551, PANK3, RNF169, ALG10B, XPO4, CCSAP, QSER1,
MCM9, MGA, ZNF207, SOCS4, NSD1, CDK12, MRPS30, HELZ, BPTF, CCP110, ZNF543, NF1, TRRAP, ZNF260, LCOR, MTX3, ZNF227, ZNF614, NAA25, TAF1D, ZNF460, SUV39H2, AQR, ZNF776, ZNF81,
POU2F1, ZNF235, ZNF451, ZNF749, SMAD5, CTB-78O21.1, TARBP1, ZNF138, LIG3, ZNF221, ZNF224, ZNF180, KRR1, ZBTB33, RIF1, ZNF607, CHML, SMCHD1, FEM1B, USP37, GXYLT1, ZNF234, AKAP11, ATF7IP, ZBTB37,
ZSCAN29, SCAF8, ZNF417, NUP58, DDI2, PRDX3P1, BRWD3, ZFX, PURB, DOP1A, TMED8, ZNF398, PCNX1, NUP50, TRMT5, SMG1, KLHL11, CILK1, PHF3, FANCM, ZBTB40, EDRF1, ALG13, ZNF587B, CEP192,
SELENOI, UBN2, FLVCR1, ARID2, ZNF529, RBM15, GEN1, USP45, SPEN, CEP350, ZNF594, ZNF790, ZNF121, HEATR6, BRCA2, MON2, ZNF792, YTHDC2, SP1, UTP20, ICE1, ACACA, PRKDC, POLR1A, DPY19L3,
ZMYM1, EXOC8, CHD8, RP11-114M5.1, ANAPC1, SMG1P3, CNOT1, THADA, ICE2, PPARGC1B, ZFP62, RAD51B, ZNF780B, DIDO1, GPR63, ZMYM2, ZNF721, ZNF680, ZNF780A, APC, BORCS5, PGAP1, ZNF100, SLC30A10, ZNF75D,
DGKE, PRKD3, APAF1, ANGEL2, ATR, ZNF146, SIX4, BRD7P4, CEP295, ZNF772, CPSF2, MIS18BP1, ZC3H11A, NPAT, DMTF1, GDAP2, ZNF8-ERVK3-1, SCAF11, ZBED4, SLF2, RP11-75A9.3, WDR33, PRP4K, ZZZ3, ASCC3,
ZNF461, MED23, ZNF708, FBXO28, SYDE2, ZNF318, ZNF292, ZNF799, ZKSCAN8, CEP83, IREB2, NOP56, KLHL15, BIRC6, ZNF181, PIKFYVE, ZBTB39, ATG2B, WDR36, ZNF284, RAD1, ZNF561, JMY, PDZD8, CAND1,
S100PBP, OMG, LSM11, GTF3C4, MYSM1, ZFP82, RBM41, KICS2, REV3L, VIRMA, SPICE1, DHX8, OGT, CPLANE1, ZNF510, LPGAT1, DCLRE1C, FANCD2, ZNF644, PBRM1, CEP57L1, ZDBF2, PAPOLA, ZNF283, TPP2,
KDM5A, HEATR1, PLEKHA8, PHIP, MLH3, KMT2A, TUBE1, SAMD8, HECA, BEND4, ORC2, NUP155, TASOR, UTP25, USP34, G2E3, ZNF254, CTC-455F18.3, ZBTB24, NR2C1, SENP1, ZNF724, TCERG1, ARFGEF3, DCAF13P3,
GTF3C3, CTD-2192J16.20, ZNF317, DDX52, ZNF407, CNOT6, ZYG11B, KCTD9P1, MTMR7, SRPK1, NCR3LG1, RC3H1, DENND11, ZNF714, TTF2, ZSCAN23, ARL5B, EP300, ZFAND4, SMIM13, ZNF805, ZNF226, KNL1, SMG1P1, TMEM170B,
ERCC6, HUWE1, KMT2C, VPS8, G3BP1, INTS2, ZNF850, FBXL4, CTDSPL2, TNKS, USP46, ZNF155, ZFP14, RMND5A, NAPB, RP11-631M21.7, LHX4, VHL, NEU3, ADNP, FZD3, USP15, RPL5P9, CEP97, ACVR2B
